cholera
Mus musculus, Alliance of Genome Resources disease annotations

A primary bacterial infectious disease that is described as an acute, diarrheal illness caused by infection of the intestine with the bacterium Vibrio cholerae, which is characterized by profuse watery diarrhea, vomiting, leg cramps, circulatory collapse and shock.

Identifier: DOID:1498
Synonyms: cholera due to Vibrio cholerae; choleras; cholera - Vibrio cholerae; Vibrio cholerae
Parent terms: is a primary bacterial infectious disease; is a Vibrio Infections
Evidence codes: IEA electronic annotation

Associated genes (2):
- Mir155 (microRNA 155): marker via orthology, IEA based on MIR155 (Hsa)
- Duox2 (dual oxidase 2): marker via orthology, IEA based on DUOX2 (Hsa)
